Organism: Macaca mulatta
Source: Gene Ontology annotations
Aspect: molecular function
Evidence codes: IBA biological aspect of ancestor; IEA electronic annotation

Genes annotated directly (2):
- ZNF622 (zinc finger protein 622): enables, IBA; IEA
- NVL (nuclear VCP like): enables, IBA; IEA

Genes annotated directly: enables, IEA (5):
- AFG2A (AFG2 AAA ATPase homolog A)
- CINP (cyclin dependent kinase 2 interacting protein)
- F6TSW2
- GTPBP4 (GTP binding protein 4)
- TMA16 (translation machinery associated 16 homolog)

GO term: preribosome binding
Binding to a preribosome.
Identifier: GO:1990275
Parent terms: is a ribonucleoprotein complex binding
